Postaxial polydactyly type A ORPHA:93334
Homo sapiens, Enrichr library Orphanet Augmented 2021

Set type: genes associated with a disease
Resource: http://www.orphadata.org/

Genes (106):
- ALMS1 (ALMS1 centrosome and basal body associated protein)
- AP000769
- APC (APC regulator of Wnt signaling pathway)
- ARID1B (AT-rich interaction domain 1B)
- ASH1L (ASH1 like histone lysine methyltransferase)
- ATF7IP (activating transcription factor 7 interacting protein)
- ATG2B (autophagy related 2B)
- ATP9B (ATPase phospholipid transporting 9B)
- BAZ2B (bromodomain adjacent to zinc finger domain 2B)
- BCLAF3 (BCLAF1 and THRAP3 family member 3)
- BIRC6 (baculoviral IAP repeat containing 6)
- BLTP1 (bridge-like lipid transfer protein family member 1)
- BOD1L1 (biorientation of chromosomes in cell division 1 like 1)
- BPTF (bromodomain PHD finger transcription factor)
- BRD10 (bromodomain containing 10)
- C2CD3 (C2 domain containing 3 centriole elongation regulator)
- CC2D2A (coiled-coil and C2 domain containing 2A)
- CCDC171 (coiled-coil domain containing 171)
- CCDC30 (coiled-coil domain containing 30)
- CDK13 (cyclin dependent kinase 13)
- CDKL5 (cyclin dependent kinase like 5)
- CHD6 (chromodomain helicase DNA binding protein 6)
- CIBAR1 (CBY1 interacting BAR domain containing 1)
- CLASP1 (cytoplasmic linker associated protein 1)
- CPLANE1 (ciliogenesis and planar polarity effector complex subunit 1)
- CREBBP (CREB binding lysine acetyltransferase)
- DICER1 (dicer 1, ribonuclease III)
- DNAH7 (dynein axonemal heavy chain 7)
- DOP1A (DOP1 leucine zipper like protein A)
- DYNC2H1 (dynein cytoplasmic 2 heavy chain 1)
- EFCAB6 (EF-hand calcium binding domain 6)
- EFHC1 (EF-hand domain containing 1)
- GLI1 (GLI family zinc finger 1)
- GLI3 (GLI family zinc finger 3)
- HECTD4 (HECT domain E3 ubiquitin protein ligase 4)
- HERC1 (HECT and RLD domain containing E3 ubiquitin protein ligase family member 1)
- IGF1R (insulin like growth factor 1 receptor)
- INTU (inturned planar cell polarity protein)
- IQCE (IQ motif containing E)
- KANSL1L (KAT8 regulatory NSL complex subunit 1 like)
- KATNIP (katanin interacting protein)
- KIAA0825 (KIAA0825)
- KIF27 (kinesin family member 27)
- KMT2C (lysine methyltransferase 2C)
- LRIG2 (leucine rich repeats and immunoglobulin like domains 2)
- LRRC37A3 (leucine rich repeat containing 37 member A3)
- LRRC4 (leucine rich repeat containing 4)
- MACF1 (microtubule actin crosslinking factor 1)
- MAP3K12 (mitogen-activated protein kinase kinase kinase 12)
- MBD5 (methyl-CpG binding domain protein 5)
- MED13L (mediator complex subunit 13L)
- MON2 (MON2 regulator of endosome-to-Golgi trafficking)
- MYO9A (myosin IXA)
- NF1 (neurofibromin 1)
- NR2C2 (nuclear receptor subfamily 2 group C member 2)
- NSD1 (nuclear receptor binding SET domain protein 1)
- ODF2L (outer dense fiber of sperm tails 2 like)
- PCNX1 (pecanex 1)
- PCNX2 (pecanex 2)
- PEAK1 (pseudopodium enriched atypical kinase 1)
- PRDM5 (PR/SET domain 5)
- REV3L (REV3 like, DNA directed polymerase zeta catalytic subunit)
- RPAP2 (RNA polymerase II associated protein 2)
- SBF2 (SET binding factor 2)
- SCUBE3 (signal peptide, CUB domain and EGF like domain containing 3)
- SETX (senataxin)
- SHOC1 (shortage in chiasmata 1)
- SHPRH (SNF2 histone linker PHD RING helicase)
- SMAD2 (SMAD family member 2)
- SMG1 (SMG1 nonsense mediated mRNA decay associated PI3K related kinase)
- SNX13 (sorting nexin 13)
- SPATA6 (spermatogenesis associated 6)
- SPG11 (SPG11 vesicle trafficking associated, spatacsin)
- SSBP2 (single stranded DNA binding protein 2)
- SZT2 (SZT2 subunit of KICSTOR complex)
- TAF1 (TATA-box binding protein associated factor 1)
- TANC2 (tetratricopeptide repeat, ankyrin repeat and coiled-coil containing 2)
- TAOK1 (TAO kinase 1)
- TECPR2 (tectonin beta-propeller repeat containing 2)
- TIGD1 (tigger transposable element derived 1)
- TNKS (tankyrase)
- TNRC6B (trinucleotide repeat containing adaptor 6B)
- TOGARAM1 (TOG array regulator of axonemal microtubules 1)
- TP53BP1 (tumor protein p53 binding protein 1)
- TRPS1 (transcriptional repressor GATA binding 1)
- TTBK2 (tau tubulin kinase 2)
- UBN2 (ubinuclein 2)
- USP34 (ubiquitin specific peptidase 34)
- VPS13B (vacuolar protein sorting 13 homolog B)
- VPS13D (vacuolar protein sorting 13 homolog D)
- VPS8 (VPS8 subunit of CORVET complex)
- WDR19 (WD repeat domain 19)
- WNK1 (WNK lysine deficient protein kinase 1)
- ZBTB37 (zinc finger and BTB domain containing 37)
- ZMYM2 (zinc finger MYM-type containing 2)
- ZNF141 (zinc finger protein 141)
- ZNF236 (zinc finger protein 236)
- ZNF264 (zinc finger protein 264)
- ZNF407 (zinc finger protein 407)
- ZNF417 (zinc finger protein 417)
- ZNF445 (zinc finger protein 445)
- ZNF471 (zinc finger protein 471)
- ZNF532 (zinc finger protein 532)
- ZNF605 (zinc finger protein 605)
- ZNF780B (zinc finger protein 780B)
- ZNF814 (zinc finger protein 814)
